Gene set: ND1
Species: Homo sapiens
Database: Enrichr library BioPlex 2017
Set type: proteins that physically interact with the named protein or belong to its complex
Resource: http://bioplex.hms.harvard.edu/

Genes (17):
APLNR, BTN2A1, ECSIT, EDNRA, KLK5, KLK8, LPAR6, NDUFA8, NDUFB11, NDUFS3, NDUFS6, P2RY12, P2RY8, PMEL, TACR1, TNFSF11, VSIG4
